Organism: Homo sapiens
Source: Gene Ontology annotations
Aspect: biological process
Evidence codes: IEA electronic annotation

Genes annotated directly (1):
- NBN (nibrin): involved in, IEA

Further genes annotated to more specific terms (2):
ZPR1, ACVR1C

GO term: blastocyst growth
An increase in size of a blastocyst due to expansion of the blastocoelic cavity cell shape changes and cell proliferation.
Identifier: GO:0001832
Parent terms: is a developmental growth; part of blastocyst development
Child terms with annotated genes: inner cell mass cell proliferation (1); trophectodermal cell proliferation (2)
